# congenital myopathy 9B

Organism: Homo sapiens
Source: Rat Genome Database disease ontology annotations
Evidence codes: IAGP association of genotype and phenotype

A congenital myopathy that is neonatal hypotonia followed by mildly delayed walking in childhood, mainly affecting proximal muscles, and that has material basis in homozygous mutation in the FXR1 gene on chromosome 3q28. Biallelic mutation in the FXR1 gene also causes CMYP9A.

Genes annotated directly (1):
- FXR1 (FMR1 autosomal homolog 1): IAGP from ClinVar; IAGP from OMIM; IAGP from ClinVar PMID:25741868

Identifier: DOID:0081344
Synonyms: CMYO9B; CMYP9B; Congenital Myopathy 9B, Proximal, with Minicore Lesions; Congenital Proximal Myopathy with Minicore Lesions; MYOPMIL; ongenital proximal myopathy 9B with minicore lesions
Parent terms: is a autosomal recessive disease; is a congenital myopathy
